Organism: Homo sapiens
Source: Harmonizome dataset NURSA Protein Complexes
Set type: protein complex
Association: protein-protein complex associations by identification of protein in complex recovered using IP-MS
Measurement: protein complex by immuno-precipitation followed by mass spectrometry

Genes (80):
EEF1A1 CCT2 EIF4A2 H2AC7 STK10 UBQLN1 NUCLEOLIN BANP MAD1L1 SLK PLOD1 FLNA SEPTIN8 CRTC3 ACTG2 GCN1 VIM DARS1 RPL11 LMNA RRM2 PARD3 UBQLN4 PCMT1 LARS1
PARP1 AHNAK HCFC1 HSPA1A TUBB7P HSPA2 HSP90AA1 CCT8 HSPA5 FLG2 TRIM21 C4B ZBTB21 HSPA1B CAPZB TUBB6 PRKCI NID1 CDC5L TPD52L2 PLOD2 PLOD3 TUBB4B FHL3 UBC
OSBPL9 DSG1 CAPZA1 SF3B3 DSP DENR HSP90AB1 ZMYND8 HSPA1L SPACA7 LYZ HNRNPU RPS3 EIF4A1 TUBA1C TUBA3E ZYX TUBA4A HSPB1 COLGALT1 NUMA1 HSPA8 ATM HSPA6 DDB1
KDM1A TUBB2A TUBB3 GTF2I TUBB

Gene set: BL1774 (STK10)
